Disease: spinocerebellar ataxia 46
Species: Homo sapiens
Database: Alliance of Genome Resources disease annotations
Description: An autosomal dominant cerebellar ataxia that has material basis in heterozygous mutation in the PLD3 gene on chromosome 19q13.
Identifier: DOID:0080288
Synonyms: autosomal dominant spinocerebellar ataxia 46 with sensory axonal neuropathy; PLD3-related condition; SCA46
Parent terms: is a autosomal dominant cerebellar ataxia
Evidence codes: IAGP association of genotype and phenotype

Associated genes (1):
- PLD3 (phospholipase D family member 3): implicated, IAGP
